Organism: Gallus gallus
Source: Gene Ontology annotations
Aspect: biological process
Evidence codes: IBA biological aspect of ancestor; IEA electronic annotation

Genes annotated directly (1):
- PLCZ1 (phospholipase C zeta 1): involved in, IBA; IEA

GO term: positive regulation of cytosolic calcium ion concentration involved in egg activation
The process that increases the concentration of calcium ions in the cytosol after fertilization or the physiological activation of an egg.
Identifier: GO:0060470
Synonyms: elevation of cytosolic calcium ion concentration involved in egg activation
Parent terms: is a positive regulation of cytosolic calcium ion concentration; part of egg activation
